VSNL1 (Homo sapiens): relations recorded in curated interaction databases

VSNL1 interacts with ACTB (BioGRID/HPRD) [PMID 8780737]; ARMC1 (IntAct/BioGRID) [PMID 26186194, 28514442, 33961781]; ATXN1 (IntAct/BioGRID/HPRD) [PMID 16713569, 32814053]; C1QTNF2 (IntAct/BioGRID) [PMID 32296183]; CDCA8 (IntAct/BioGRID) [PMID 26186194, 28514442, 33961781]; CDSN (BioGRID) [PMID 32296183]; CHRNA4 (HPRD) [PMID 12202488]; CHRNB2 (HPRD) [PMID 12202488]; COL10A1 (IntAct/BioGRID) [PMID 32296183]; DGUOK (IntAct/BioGRID) [PMID 26186194, 28514442, 33961781]; DNAAF2 (IntAct/BioGRID) [PMID 26186194, 28514442, 33961781]; DTX2 (IntAct/BioGRID/HPRD) [PMID 16189514, 25416956, 32296183]; ENDOD1 (IntAct/BioGRID) [PMID 32296183]; FAM131C (IntAct/BioGRID/HPRD) [PMID 16189514, 25416956, 32296183]; FIBP (BioGRID) [PMID 33961781]; GFI1B (IntAct/BioGRID/HPRD) [PMID 16713569]; GPM6A (BioGRID) [PMID 33961781]; HAX1 (IntAct/BioGRID) [PMID 26186194, 28514442, 33961781]; HUNK (IntAct) [PMID 35914814]; LITAF (IntAct/BioGRID) [PMID 32296183]; MAPT (BioGRID) [PMID 29382714]; NCALD (BioGRID) [PMID 33961781]; NUFIP1 (IntAct/BioGRID) [PMID 26186194, 28514442, 33961781]; RAF1 (BioGRID) [PMID 36244648]; RAMP3 (BioGRID) [PMID 33961781].
VSNL1 interacts with SPRED1 (IntAct/BioGRID) [PMID 32296183]; SPRED2 (IntAct/BioGRID) [PMID 32296183]; SPRY3 (IntAct/BioGRID) [PMID 32296183]; SRL (IntAct/BioGRID) [PMID 32296183]; TEX13B (IntAct/BioGRID) [PMID 32296183]; TFF1 (IntAct/BioGRID) [PMID 32296183]; TRIM67 (BioGRID) [PMID 36215168]; ZRANB1 (BioGRID) [PMID 35944360].
VSNL1 is in a complex with CHRNA4 (CORUM) [PMID 12202488]; CHRNB2 (CORUM) [PMID 12202488].